Organism: Schizosaccharomyces pombe
Source: Gene Ontology annotations
Aspect: biological process
Evidence codes: IEA electronic annotation

Genes annotated directly (3):
- psd3 (phosphatidylserine decarboxylase Psd3): involved in, IEA
- psd1 (phosphatidylserine decarboxylase Psd1): involved in, IEA
- psd2 (phosphatidylserine decarboxylase Psd2): involved in, IEA

GO term: protein autoprocessing
Processing which a protein carries out itself. This involves actions such as the autolytic removal of residues to generate the mature form of the protein.
Identifier: GO:0016540
Parent terms: is a protein processing
